MOG-G-UVW
Homo sapiens, Enrichr library DepMap CRISPR GeneDependency CellLines 2023

Set type: genes whose CRISPR knockout reduces the fitness of a cancer cell line
Resource: https://depmap.org/

Genes (524):
BARD1, DAXX, WDR59, MIOS, INTS4, JTB, PNKP, CYP3A43, RPL35A, SNX1, ARPP19, DEFB129, ZNF181, PEX14, CDCA3, MRPS6, RAD52, ITGA1, LRRC37B, SLC44A3, COQ3, INTS14, EFR3A, PARS2, METTL15,
VEZT, NCKAP1, MRPL1, CTDNEP1, CCNC, ORC3, TEN1, ARSB, CLCC1, FAM91A1, RBIS, SLTM, TAF4, MRPL58, DNLZ, TADA1, SUGP2, ASCC1, LUC7L2, MRPS27, EIF4E2, NIPSNAP2, SCAF1, COXFA4, NKAPD1,
TAF6L, SPINK14, MAP2K5, CAB39, GLMN, LENG8, RPL6, COIL, MRPL19, TWF1, OTUB1, KIFC1, NFE2L1, DRG1, PEX19, AGR3, UBP1, SLC25A25, CARS2, MRPS15, RPS6KB1, MRPL14, DPH6, TSEN34, ACVR2A,
C6orf89, TADA2B, RUNX2, EXOC8, NFATC2IP, FOLH1, LTF, RPS10, ZNFX1, H2AC7, FCGR1A, PPP3CB, UQCRB, MRPS18B, TRUB2, MRPL51, PRR14L, UBE2V1, YTHDF2, PPP1R3E, RRAGC, PTEN, TAF1D, CMIP, AASDHPPT,
POLR1G, RPL13A, PEX1, CPD, SEC62, ZNF730, KRTAP19-7, TSC22D2, SHOC2, REV3L, TACC3, DPM1, BIRC6, CHI3L2, CCDC137, PTK2, ZC3H13, STIP1, RIDA, GMNN, DUXA, DIPK1A, DNAI3, USP30, SCG5,
TRA2A, MIMS1, MRPL15, NDUFB5, SLC30A9, RSAD1, GJA3, BET1, ZNF681, ASS1, HESX1, BZW1, RNF25, ELAVL1, RAB1A, UBR2, ZNF684, C1S, CDK6, TSLIG3B, KDM8, CIP2A, VCL, RBSN, PAK2,
COX19, GLRX5, DLGAP5, FAM50A, PCNP, NSFL1C, WARS2, CMC1, KRTAP5-3, RPL23A, RAB6A, NDUFS4, MRPL30, CACYBP, WDR36, MRPL2, STXBP3, YEATS2, KERA, UBC, TRMT10C, KIAA1143, PABIR1, TTLL5, TAF5L,
RPSA, ACSL3, HMGCLL1, UBE2K, PDZK1, LIAS, MET, SP110, C18ORF21, ZNF143, ARL1, GATAD1, PIK3R4, PRKAR1A, CD48, COA3, ATF2, TRMT6, TM9SF3, DENND1C, NR2C2AP, KRTAP9-3, MRPL54, H3-4, SLC22A10,
CNN1, ASH2L, ELOVL4, ARHGAP11A, RAB7A, GET1, BTRC, EEF1A1, BNIP3, ZNF91, NSMCE4A, BRCA2, TGFBR1, GFM1, DDX17, BRAT1, PRDM10, AIFM1, CCL7, SPRR1B, ATP23, C1orf54, SLC25A40, TMEM167A, HDHD5,
HNRNPH3, COX10, PRPF39, CCIN, CBX1, AURKAIP1, SHLD1, NDUFV2, NPM1, AARS2, CYFIP1, EAF1, FCGR2B, TMBIM4, MRPL47, FAR2, SLC2A1, SETD1B, NSMCE2, SCAF11, SAT2, MRPL13, MRPL28, UBIAD1, BTAF1,
ATP5MJ, C2orf15, LCE2C, PNPLA8, MRPL42, AKTIP, PPP6C, LYRM7, CDC25A, NDUFB2, NT5C3B, ATP5IF1, KRTAP21-1, ZBTB41, FKBPL, VTI1B, PSMG1, CHP1, COX6C, TMIGD1, ZNF486, PDZD9, KRT9, ZNF714, COA7,
CDS2, MAP2K4, RRP36, NDUFA5, NRBF2, MED10, KLF16, MAP3K7, GSK3B, GTSE1, SNRPD3, RNF40, QRSL1, NDUFS2, LAGE3, MRPL44, ZZZ3, GOLT1B, ERLN, UFM1, RGS13, ICE2, RPS2, RTKN2, UEVLD,
MCPH1, VPS16, AP3S1, NASP, ANKRA2, SKAP2, SYNCRIP, RALGPS1, MPPE1, NAA35, NDUFC1, IQCB1, TIGD1, NSMCE1, FZR1, KPNA4, DHX30, SHLD2, USP14, CDKL3, LCMT1, TMEM184C, IMMT, TADA3, C1QBP,
COCH, PTCD1, CIAO2A, DIAPH3, ISG15, ZNF222, KLHL11, UCHL5, ADAT3, SAMD4A, PAQR8, BRCA1, GPT2, EXOC4, TOMM70, ORC2, MRPS25, SUZ12, LACC1, NANP, CNOT9, ADAT2, FERMT2, CIBAR1, SPIC,
PMM2, UGT2B15, SLC25A51, CCND3, SMR3A, RHOA, H3C11, SSBP1, NARS2, WDR73, SMCHD1, MRPL18, MATR3, PARN, PTGES3, MRE11, FASTKD5, WAC, AP4S1, MRPL11, CENPP, ZNF506, ITGB5, SAR1A, ANKMY2,
ZFR, RPL21, MRPL23, HIKESHI, SEPSECS, COQ7, RPL36A, SVBP, RBM45, ERP44, POLR1D, TM2D1, MSL1, CUL2, RAB18, MRPS35, TTC14, LCE1F, RPRD1B, PPP2R2A, MRPL3, NDUFV1, CENPO, TUBG2, DDX50,
NDUFA8, MRPL16, STAG1, ELMOD1, IER3IP1, CBFB, ZNF43, SPCS1, RPL15, NRDC, CCNB1IP1, RPL7L1, ZFP36L1, EP300, CRIPT, TADA2A, PTMS, DCAF6, TMX1, GNB1, RTRAF, UBA5, PAPPA, SSBP3, METTL23,
CACNG1, CAMLG, INTS15, RANBP1, GGNBP2, CFDP1, ATXN10, UTP14A, UVRAG, MARK2, NDUFB6, PARP11, ASNS, PROKR2, COASY, WDR70, UFSP2, RB1CC1, TBC1D5, ATAD5, PIGU, STAM2, EXOC7, WDR44, SOS1,
GFM2, FARS2, DERL2, AP1G1, ASCC3, MED7, UQCRQ, PCDHA8, SGO2, TRAPPC13, EHMT2, SMG1, CRAMP1, PRAMEF12, PSME3, SNX6, MCMBP, NUP35, UFC1, ZFP69, ITGAV, OLA1, RRN3, PKN2, RPP25L,
ZNF273, ZBED11, THOC6, MRPS18C, BECN1, NME2, VPS29, GCSH, RSRC2, MRM3, GPATCH1, MYCBP, VPS36, AQP7, ERCC6L, NDUFAF4, RCN2, DPPA3, LAMTOR4, COA5, NAA30, SUPT3H, USP18, YWHAZ, KRTAP4-9,
AGBL3, PNISR, PTTG1, KPNA6, PCMTD1, PEX13, DNAJB6, MED19, UBE2H, C3orf38, MPHOSPH6, EMC1, TMEM41B, MYO1H, TM2D2, TPRKB, LLPH, SLC6A8, METTL17, NOA1, TMEM178A, ZNF689, PRKRIP1, DSCC1
